Set: Cutaneous polyarteritis nodosa
Species: Homo sapiens
Database: Enrichr library Rare Diseases AutoRIF Gene Lists
Set type: genes associated with a disease
Resource: https://amp.pharm.mssm.edu/geneshot/

Genes (37):
- CAPS (calcyphosine)
- POMC (proopiomelanocortin)
- CX3CR1 (C-X3-C motif chemokine receptor 1)
- ACR (acrosin)
- MEFV (MEFV innate immunity regulator, pyrin)
- LPA (lipoprotein(a))
- CX3CL1 (C-X3-C motif chemokine ligand 1)
- POLE (DNA polymerase epsilon, catalytic subunit)
- ACE (angiotensin I converting enzyme)
- ITCH (itchy E3 ubiquitin protein ligase)
- HLA-B (major histocompatibility complex, class I, B)
- FGF2 (fibroblast growth factor 2)
- LAT (linker for activation of T cells)
- C3 (complement C3)
- HP (haptoglobin)
- GCA (grancalcin)
- PKD2 (polycystin 2, transient receptor potential cation channel)
- TNF (tumor necrosis factor)
- DR1 (down-regulator of transcription 1)
- BAD (BCL2 associated agonist of cell death)
- LTA (lymphotoxin alpha)
- BCR (BCR activator of RhoGEF and GTPase)
- MCC (MCC regulator of Wnt signaling pathway)
- POR (cytochrome p450 oxidoreductase)
- NMS (neuromedin S)
- GPI (glucose-6-phosphate isomerase)
- ADA2 (adenosine deaminase 2)
- PELO (pelota mRNA surveillance and ribosome rescue factor)
- CRP (C-reactive protein)
- SAMHD1 (SAM and HD domain containing deoxynucleoside triphosphate triphosphohydrolase 1)
- CIC (capicua transcriptional repressor)
- MPO (myeloperoxidase)
- HAL (histidine ammonia-lyase)
- CFP (complement factor properdin)
- MAL (mal, T cell differentiation protein (MAL blood group))
- CD4 (CD4 molecule)
- C2 (complement C2)
